# GOBP_NEGATIVE_REGULATION_OF_BICELLULAR_TIGHT_JUNCTION_ASSEMBLY

Organism: Homo sapiens
Source: MSigDB 2026.2.Hs, GO biological process

negative regulation of bicellular tight junction assembly

Members (6):
ROCK1 IKBKB ROCK2 MIR142 TNF MIR105-1

Exact source: GO:1903347
